hereditary spastic paraplegia 26
Xenopus laevis, Alliance of Genome Resources disease annotations

A hereditary spastic paraplegia that has material basis in mutation in the B4GALNT1 gene on chromosome 12q13.

Identifier: DOID:0110777
Synonyms: autosomal recessive spastic paraplegia 26; autosomal recessive spastic paraplegia type 26; B4GALNT1-RELATED CONDITION; GM2 synthase deficiency; SPG26
Parent terms: is a autosomal recessive disease; is a hereditary spastic paraplegia
Evidence codes: IEA electronic annotation

Associated genes (2):
- b4galnt1.L (beta-1,4-N-acetyl-galactosaminyl transferase 1 L homeolog): implicated via orthology, IEA based on B4GALNT1 (Hsa)
- b4galnt1.S (beta-1,4-N-acetyl-galactosaminyl transferase 1 S homeolog): implicated via orthology, IEA based on B4GALNT1 (Hsa)
